# RING1

Organism: Homo sapiens
Source: Harmonizome dataset Pathway Commons Protein-Protein Interactions
Set type: interacting protein
Association: protein-protein associations from low-throughput or high-throughput protein-protein interaction data
Measurement: association by data aggregation

ring finger protein 1. This gene belongs to the RING finger family, members of which encode proteins characterized by a RING domain, a zinc-binding motif related to the zinc finger domain. The gene product can bind DNA and can act as a transcriptional repressor. It is associated with the multimeric polycomb group protein complex. The gene product interacts with the polycomb group proteins BMI1, EDR1, and CBX4, and colocalizes with these proteins in large nuclear domains. It interacts with the CBX4 protein via its glycine-rich C-terminal domain. The gene maps to the HLA class II region, where it is contiguous with the RING finger genes FABGL and HKE4. [provided by RefSeq, Jul 2008] (NCBI Entrez Gene Database, 6015)

Genes (740):
ABCF1, ABCF3, ACIN1, ACTB, ACTL6A, ACTR1A, ACTR2, ADNP, AFG2A, AFG2B, AHDC1, AHNAK, ALYREF, ANAPC1, ANLN, ANXA7, AP1B1, AP3B1, APBB1IP, API5, APP, AQR, ARAP1, ARCN1, ARF4,
ARF5, ARFGEF2, ARHGEF1, ARHGEF2, ARID1A, ARK2N, ASAP1, ATM, ATR, ATRX, AURKA, AURKB, AUTS2, BABAM1, BAZ1A, BCAS2, BCL7C, BCLAF1, BCOR, BCR, BLM, BMI1, BPTF, BRD2, BRD8,
BRIX1, BRWD1, BTAF1, BUB1, BUB1B, BUB3, BZW1, BZW2, CAND1, CAPG, CAPZA1, CBX2, CBX3, CBX4, CBX6, CBX7, CBX8, CCDC158, CCDC59, CCNB1, CCNL1, CCNL2, CCNT1, CCT2, CCT3,
CCT4, CCT5, CCT6A, CCT7, CCT8, CDC16, CDC23, CDC27, CDC5L, CDC73, CDK1, CDK11A, CDK11B, CDK12, CDK3, CDK9, CDKN2AIP, CENPA, CENPF, CEP135, CEP350, CHAF1A, CHAMP1, CHD1L, CHD3,
CHD4, CHD7, CHD8, CHEK1, CHERP, CKAP5, CLP1, CNOT1, COIL, COPA, COPB1, COPB2, COPG1, COPG2, COPS3, COPS5, COPS6, CPNE3, CPSF1, CPSF2, CPSF3, CPSF4, CPSF7, CSE1L, CSK,
CSNK2A1, CSNK2A2, CSNK2B, CSTF3, CTNNA1, CTTN, CUL1, DACT1, DCAF12L2, DCAF7, DCTN1, DCTN2, DDX1, DDX17, DDX19A, DDX19B, DDX21, DDX23, DDX39A, DDX39B, DDX3X, DDX41, DDX42, DDX46, DDX5,
DEK, DEPDC7, DFFB, DGKZ, DHX15, DHX8, DHX9, DIAPH1, DIAPH3, DIDO1, DIMT1, DMAP1, DNAJA1, DNAJC13, DNM1L, DNM2, DNMT1, DOCK1, DOCK2, DPF2, DRG1, DSP, DYNC1H1, DYNC1LI2, E2F1,
E2F6, EBNA1BP2, EED, EEF1A1, EEFSEC, EFCAB14, EFTUD2, EHD1, EHD4, EHMT1, EHMT2, EIF2S1, EIF2S2, EIF2S3, EIF3B, EIF3E, EIF3G, EIF3H, EIF3I, EIF3J, EIF3L, EIF4A1, EIF4A3, EIF4G2, EIF5B,
ELAC2, ELAVL1, ELP4, ENAH, EP300, EPPK1, EPS8L2, ERCC6, ERCC6L2, ESCO2, ESF1, ETF1, ETV6, EXOC1, EXOC2, EXOC3, EXOC4, EXOC5, EXOC7, EXOSC10, EXOSC6, FANCI, FASN, FBL, FBRS,
FBRSL1, FBXO38, FEN1, FER, FERMT1, FHL1, FHOD1, FIP1L1, FUBP1, FUS, FYTTD1, G3BP2, GATAD2A, GATAD2B, GCN1, GEMIN4, GNA14, GNL3, GPATCH2, GPC4, GSDME, GSPT1, GTF2I, GTF3C1, GTF3C2,
GTF3C3, GTF3C4, GTPBP4, GULP1, H1-1, H1-10, H1-2, H1-4, H2AC4, H2BC1, H2BC3, H3-4, H4C6, HADHA, HADHB, HAGHL, HBS1L, HDAC1, HDAC2, HDLBP, HECTD1, HECW2, HELLS, HIP1R, HIRA,
HIRIP3, HLF, HLTF, HMGN5, HNRNPA0, HNRNPA1, HNRNPA2B1, HNRNPA3, HNRNPAB, HNRNPC, HNRNPD, HNRNPF, HNRNPH1, HNRNPK, HNRNPM, HNRNPR, HNRNPU, HSP90AA1, HSP90AB1, HSP90B1, HSPA12A, HSPA1B, HSPA5, HSPA8, HSPB1,
HSPD1, HTATSF1, IGF2BP1, IGF2BP2, IGF2BP3, IK, ILF2, ILF3, ILK, INTS1, INTS12, INTS13, INTS3, IPO5, IPO9, IQGAP1, KDM1A, KDM2B, KDM5C, KHDRBS1, KHDRBS2, KIF11, KIF20B, KIF21A, KIF27,
KIF2C, KIF4A, KIFBP, KMT2A, KMT2D, KNL1, KPNA1, KPNA2, KPNB1, KRI1, KRR1, KTI12, L3MBTL1, LAS1L, LDLRAP1, LIG3, LIMS1, LMNA, LRRC40, LRRC47, LRWD1, LTV1, LUC7L2, MAD1L1, MAGED2,
MAP2K2, MAP2K3, MAP2K7, MAPK11, MAPK14, MAPKAPK3, MATR3, MAX, MBD3, MDN1, MED4, METTL13, MGA, MKI67, MLH1, MLKL, MORF4L1, MORF4L2, MOV10, MRE11, MSH2, MSH6, MTA2, MVP, MYH9,
MYO15B, NACC1, NBN, NCAPD2, NCAPG, NCAPH, NCOR1, NCOR2, NDC80, NELFB, NELFCD, NFIC, NFIL3, NIBAN2, NIPBL, NKAP, NKAPD1, NOA1, NOLC1, NONO, NOP2, NOTCH1, NPM1, NR2C2, NR2F2,
NR2F6, NRP1, NSF, NSUN5, NUCLEOLIN, NUDC, NUF2, NUMA1, NUP153, NUP155, NUP37, OGA, OLA1, ONECUT1, ORC2, ORC3, OXSR1, PABPC1, PABPN1, PAK1, PAK4, PARP4, PARVA, PARVB, PAXIP1,
PBRM1, PCBP2, PCF11, PCGF1, PCGF2, PCGF3, PCGF5, PCGF6, PDCD11, PDCD6IP, PDLIM7, PELP1, PFKM, PFKP, PHC1, PHC2, PHC3, PHGDH, PICALM, PIK3R3, PIK3R4, PIP4K2A, PIP4K2B, PIP4K2C, PKHD1L1,
PKN2, PKP3, PLEC, PLK1, PLRG1, PNN, POGZ, POLD1, POLE, POLR1C, POLR2A, POLR2E, PPAN, PPP1CA, PPP1R3A, PPP2R1A, PPP2R1B, PRKAG1, PRKDC, PRMT1, PRPF19, PRPF40A, PRPF6, PRPF8, PRRC2C,
PSMC1, PSMC2, PSMC3, PSMC4, PSMC5, PSMC6, PSMD1, PSMD11, PSMD12, PSMD13, PSMD2, PSMD3, PTBP1, PUF60, PUM2, PUM3, PURA, PWP1, RACGAP1, RACK1, RAD17, RAD18, RAD21, RAD50, RAE1,
RALY, RANBP2, RANGAP1, RB1, RBBP5, RBBP7, RBM10, RBM14, RBM15, RBM17, RBM39, RBM4, RBM45, RBMX, RCOR1, REST, RFC2, RFC3, RFC4, RFC5, RIF1, RIOK1, RNASEL, RNF111, RNF17,
RNF2, ROCK2, RPL12, RPL13, RPL19, RPL22, RPL23A, RPL3, RPL31, RPL36, RPL4, RPL7A, RPL8, RPLP0, RPS14, RPS18, RPS19, RPS25, RPS3, RPS6KA4, RPS6KB2, RRP1B, RTCB, RTL9, RUVBL1,
RUVBL2, RYBP, SAP18, SAP30BP, SART1, SAXO6, SCMH1, SCML2, SCYL2, SDAD1, SDC2, SEC23B, SEC31B, SEH1L, SEPTIN7, SEPTIN9, SETD2, SETX, SF3A1, SF3A3, SF3B1, SF3B2, SF3B3, SF3B4, SFN,
SFPQ, SHOC2, SHROOM3, SKP1, SLC25A5, SMARCA2, SMARCA5, SMARCAD1, SMARCB1, SMARCC1, SMARCC2, SMARCD1, SMARCE1, SMC1A, SMC2, SMC3, SMC4, SMCHD1, SMG1, SMN2, SNAI1, SND1, SNRNP200, SNRNP40, SNRNP70,
SNRPB2, SNRPD3, SNUPN, SNW1, SPAG9, SPECC1, SPTAN1, SPTBN1, SQSTM1, SRBD1, SRP19, SRP54, SRP68, SRP72, SRRM1, SRRM2, SRSF1, SRSF11, SRSF2, SRSF3, SRSF5, SRSF6, SRSF7, SSB, STAG1,
STAMBPL1, STAU1, SUGT1, SUPV3L1, SYMPK, SYNCRIP, TAF12, TAF9, TAOK1, TARDBP, TBL1XR1, TBP, TCOF1, TCP1, TERF1, TERF2, TFDP1, THOC1, THOC2, THRAP3, TIAL1, TLN1, TMPO, TOP2A, TOPAZ1,
TOX4, TP53, TPR, TRAP1, TRIM28, TRIP12, TRIP13, TRUB1, TSG101, TSR1, TTK, TUBA3E, TUBA4A, TUBB, TUBB1, TUBB3, TUBB4B, TUBG1, TUBGCP2, TUBGCP3, TUFM, TWF1, U2AF1, U2AF2, U2SURP,
UBA5, UBA52, UBC, UBE2D1, UBE2D2, UBE2D3, UBE2D4, UBE2E1, UBE2E2, UBE2E3, UBE2K, UBE2M, UBE2N, UBE2O, UBE2Q1, UBE4A, UBL4A, UBR1, UCHL5, ULK2, UNC45A, UPF1, UPF2, USP11, USP20,
USP39, USP48, USP7, VASP, VIM, VPS33B, VRK1, WAPL, WDHD1, WDR18, WDR33, WDR5, WIZ, XPO6, XRCC6, XRN2, YAF2, YBX1, YBX3, YTHDC2, YWHAB, YWHAE, YWHAG, YWHAH, YWHAQ,
YWHAZ, YY1, YY2, ZC3H18, ZCCHC3, ZFP42, ZFR, ZMYM4, ZNF326, ZNF33A, ZNF33B, ZNF546, ZNF638, ZNF687, ZNF717

Link: http://www.ncbi.nlm.nih.gov/gene/6015
